# Alopecia Areata

Organism: Homo sapiens
Source: Enrichr library DisGeNET
Set type: genes associated with a disease
Resource: https://www.disgenet.org

Genes (58):
ACOXL AFG2A AIRE ATXN2 CD40 CLEC16A CTLA4 CXCL10 CXCL9 CXCR3 ERBB3 FAS FASLG FCGR1A FCGR1BP FCRL3 FLG FOXP3 GZMB HLA-C HLA-DQB1 HLA-DRB1 HR ICAM1 ICOSLG
IFNG IKZF4 IL13 IL1A IL1B IL1RN IL2RA KDM5C LINC01254 MAGI3 MALRD1 MCHR2 MCRS1 MED25 MX1 NFE2L2 NOS3 NOTCH4 PRDX5 PSIP1 PTPN22 RAET1L SLC16A12 SLC3A2 STX17
TGFB1 TLR1 TNF TRAF1 TRBV20OR9-2 TRPS1 TSBP1 ULBP3
